Relations of Homo sapiens CHRNB3 in curated interaction databases, through Pathway Commons

CHRNB3 interacts with GAMT (BioGRID) [PMID 33961781]; HNRNPAB (IntAct/BioGRID) [PMID 30021884]; LEMD2 (IntAct/BioGRID) [PMID 26186194, 28514442, 33961781]; NPW (BioGRID) [PMID 33961781]; TYRO3 (IntAct/BioGRID) [PMID 26186194, 28514442, 33961781]; ZG16B (BioGRID) [PMID 26186194].